Curated Gene Ontology annotations of one organism
Evidence codes: ISS sequence or structural similarity

protein targeting to ER (biological process, GO:0045047)
- SEC61G (Protein transport protein Sec61 subunit gamma): involved in, ISS

transmembrane protein transporter activity (molecular function, GO:0008320)
- SEC61G: enables, ISS

Organism: Gryllotalpa orientalis
